Relations of Homo sapiens SCN1B in curated interaction databases, through Pathway Commons

SCN1B interacts with ADRA1A (IntAct/BioGRID) [PMID 28298427]; AMFR (BioGRID) [PMID 33961781]; ANK3 (BioGRID/HPRD) [PMID 11997395, 14761957]; C5AR2 (IntAct/BioGRID) [PMID 28298427]; CNTN1 (BioGRID) [PMID 14761957]; DHRS7 (BioGRID) [PMID 33961781]; F2RL1 (IntAct/BioGRID) [PMID 28298427]; GET4 (BioGRID) [PMID 33961781]; KCND3 (BioGRID) [PMID 30160358]; NFASC (HPRD) [PMID 11470829]; RNF115 (BioGRID) [PMID 33961781]; RNF126 (BioGRID) [PMID 33961781]; SCN1A (BioGRID) [PMID 19228957]; SCN2B (HPRD) [PMID 6319405]; SCN4A (IntAct) [PMID 30190309]; SCN4B (BioGRID) [PMID 19228957]; TTC1 (BioGRID) [PMID 33961781]; UBB (BioGRID) [PMID 33961781].